Organism: Danio rerio
Source: Gene Ontology annotations
Aspect: cellular component
Evidence codes: IBA biological aspect of ancestor; IDA direct assay; IEA electronic annotation; ISS sequence or structural similarity

Genes annotated directly (7):
- asrgl1 (asparaginase and isoaspartyl peptidase 1): located in, ISS
- cib2 (calcium and integrin binding family member 2): located in, ISS; IEA
- cfap418 (cilia and flagella associated protein 418): located in, ISS; IEA
- pals1a (protein associated with LIN7 1, MAGUK p55 family member a): located in, IDA PMID:16530752
- usp45 (ubiquitin specific peptidase 45): located in, IDA PMID:30573563; IEA
- guca1ab.2 (guanylate cyclase activator 1Ab.2): is active in, IBA
- adgrv1 (adhesion G protein-coupled receptor V1): located in, ISS; IEA

Genes annotated directly: located in, IEA (8):
epb41l5, guk1a, idh3g, impg1a, impg1b, magi2a, magi2b, pdca

GO term: photoreceptor inner segment
The inner segment of a vertebrate photoreceptor containing mitochondria, ribosomes and membranes where opsin molecules are assembled and passed to be part of the outer segment discs.
Identifier: GO:0001917
Parent terms: is a cellular anatomical structure
